Set: CDC27
Species: Saccharomyces cerevisiae
Database: YeastEnrichr library PPI Hubs BioGRID 2018
Set type: interaction partners of the named gene

Genes (53):
- CDC28 (cyclin-dependent serine/threonine-protein kinase CDC28)
- PPH22 (phosphoprotein phosphatase 2A catalytic subunit PPH22)
- CKS1 (cyclin-dependent protein kinase regulatory subunit CKS1)
- SPP382 (mRNA splicing protein SPP382)
- SLX4 (Slx4p)
- PPH21 (phosphoprotein phosphatase 2A catalytic subunit PPH21)
- DHH1 (DExD/H-box ATP-dependent RNA helicase DHH1)
- APC4 (anaphase promoting complex subunit 4)
- ISW1 (chromatin-remodeling ATPase ISW1)
- PRP9 (SF3a splicing factor complex subunit PRP9)
- MPT5 (Mpt5p)
- SSE1 (adenyl-nucleotide exchange factor SSE1)
- DOC1 (anaphase promoting complex subunit DOC1)
- DAL81 (Dal81p)
- MND2 (Mnd2p)
- RLF2 (Rlf2p)
- APC1 (anaphase promoting complex subunit 1)
- APC2 (anaphase promoting complex subunit 2)
- APC11 (anaphase promoting complex subunit 11)
- IMD3 (IMP dehydrogenase IMD3)
- APC9 (anaphase promoting complex subunit 9)
- ARG81 (Arg81p)
- YRO2 (Yro2p)
- GZF3 (Gzf3p)
- TFB4 (TFIIH/NER complex subunit TFB4)
- BBP1 (Bbp1p)
- CDC16 (anaphase promoting complex subunit CDC16)
- CDH1 (Cdh1p)
- PUF2 (Puf2p)
- CDC27 (anaphase promoting complex subunit CDC27)
- CRM1 (exportin CRM1)
- SRP54 (RNA-binding signal recognition particle subunit SRP54)
- APC5 (anaphase promoting complex subunit 5)
- YAP6 (Yap6p)
- TFA1 (transcription factor TFIIE subunit TFA1)
- CDC26 (anaphase promoting complex subunit CDC26)
- POL30 (proliferating cell nuclear antigen)
- KAP122 (Kap122p)
- NIP100 (Nip100p)
- CDC23 (anaphase promoting complex subunit CDC23)
- TFB1 (TFIIH/NER complex subunit TFB1)
- CCR4 (CCR4-NOT core exoribonuclease subunit CCR4)
- SSL1 (TFIIH/NER complex subunit SSL1)
- PHO85 (cyclin-dependent serine/threonine-protein kinase PHO85)
- KIN3 (serine/threonine protein kinase KIN3)
- PRP45 (mRNA splicing protein PRP45)
- PUF3 (mRNA-binding protein PUF3)
- SPS1 (putative serine/threonine protein kinase SPS1)
- CDC5 (polo kinase CDC5)
- CDC20 (ubiquitin-protein transferase activating protein CDC20)
- SWM1 (Swm1p)
- SSP2 (Ssp2p)
- AMA1 (Ama1p)
